Organism: Canis lupus familiaris
Source: Gene Ontology annotations
Aspect: biological process
Evidence codes: IEA electronic annotation

Genes annotated directly (3):
- DDI1 (DNA damage inducible 1 homolog 1): involved in, IEA
- BLM (BLM RecQ like helicase): involved in, IEA
- DDI2 (DNA damage inducible 1 homolog 2): involved in, IEA

GO term: cellular response to hydroxyurea
Any process that results in a change in state or activity of a cell (in terms of movement, secretion, enzyme production, gene expression, etc.) as a result of a hydroxyurea stimulus.
Identifier: GO:0072711
Synonyms: cellular response to HU
Parent terms: is a response to hydroxyurea; is a cellular response to nitrogen compound
